male mating efficiency eliminated
Caenorhabditis elegans, WormBase phenotype annotations

Males sire no cross progeny.

Identifier: WBPhenotype:0001336
Synonyms: no male progeny
Parent terms: is a male mating efficiency reduced

Genes whose perturbation gives this phenotype (4):
- egl-27 (Egg-laying defective protein 27;GATA-type domain-containing protein): (allele) WBPaper00000635
- egl-36 (Potassium voltage-gated channel protein egl-36): (allele) WBPaper00000635
- egl-5 (Homeobox protein egl-5): (allele) WBPaper00000635
- lin-12 (lin-12/Notch intracellular domain): (allele) WBPaper00000646
